MRPL44 (Homo sapiens): relations recorded in curated interaction databases

MRPL44 interacts with AARS2 (BioGRID) [PMID 34079125]; ABI2 (IntAct/BioGRID) [PMID 25416956]; ACAD9 (BioGRID) [PMID 32877691]; ARRB2 (IntAct/BioGRID) [PMID 17353931]; ATAD3A (IntAct) [PMID 22453275]; ATAD3B (IntAct) [PMID 22453275]; ATP6V0A1 (BioGRID) [PMID 22939629]; AUH (BioGRID) [PMID 32877691]; AURKAIP1 (IntAct/BioGRID) [PMID 29568061, 32737313]; BIRC3 (BioGRID) [PMID 30948266]; BTRC (BioGRID) [PMID 25900982]; C1QBP (BioGRID) [PMID 22904065, 32877691]; C8orf82 (BioGRID) [PMID 32877691]; C9orf78 (BioGRID) [PMID 35241646]; CASQ2 (IntAct/BioGRID) [PMID 26186194, 28514442, 33961781]; CCNF (BioGRID) [PMID 36114006]; CEP70 (IntAct/BioGRID) [PMID 21900206]; CFAP20 (BioGRID) [PMID 24981860]; CFTR (IntAct) [PMID 36012204]; CHCHD1 (IntAct/BioGRID) [PMID 32737313, 32877691]; CLPP (BioGRID) [PMID 31056398, 32628020]; COX15 (BioGRID) [PMID 32877691]; COX4I1 (BioGRID) [PMID 34079125]; COX8A (BioGRID) [PMID 34079125]; CS (BioGRID) [PMID 32877691, 34079125].
MRPL44 interacts with CUL3 (IntAct/BioGRID) [PMID 21145461]; CYLD (BioGRID) [PMID 27591049]; DAP3 (IntAct) [PMID 32737313]; DDX28 (BioGRID) [PMID 32877691]; DGKE (IntAct/BioGRID) [PMID 21988832]; DHX30 (BioGRID) [PMID 32877691]; DMRTB1 (BioGRID) [PMID 34133714]; DNAJA3 (BioGRID) [PMID 33957083]; DNAJC15 (BioGRID) [PMID 33957083]; DNAJC19 (BioGRID) [PMID 33957083]; DNAJC28 (BioGRID) [PMID 33957083]; DNAJC9 (BioGRID) [PMID 33957083]; DUSP11 (BioGRID) [PMID 27432908]; ECH1 (IntAct) [PMID 29426014]; EIF4H (BioGRID) [PMID 22939629]; ESR2 (IntAct) [PMID 21182203]; EXD2 (BioGRID) [PMID 32877691]; FAM120A (BioGRID) [PMID 33961781]; FASTKD2 (BioGRID) [PMID 32877691]; FASTKD3 (BioGRID) [PMID 32877691]; FASTKD5 (BioGRID) [PMID 32877691]; GADD45GIP1 (IntAct/BioGRID) [PMID 25278503, 28892042, 32737313, 33961781]; GATD3 (BioGRID) [PMID 32877691]; GBA2 (IntAct/BioGRID) [PMID 26496610]; GFM1 (IntAct/BioGRID) [PMID 32737313, 32877691].
MRPL44 interacts with GFM2 (BioGRID) [PMID 32877691]; GRSF1 (BioGRID) [PMID 29395067, 32877691]; H1-6 (IntAct/BioGRID) [PMID 24981860]; H1-7 (BioGRID) [PMID 33961781]; HINT2 (BioGRID) [PMID 32877691]; HNF4A (BIND) [PMID 14988562]; HNRNPA1 (BioGRID) [PMID 25324306, 26186194]; HNRNPU (BioGRID) [PMID 22939629, 33961781]; HSCB (BioGRID) [PMID 33957083]; HSPA9 (BioGRID) [PMID 33957083]; HSPD1 (IntAct/BioGRID) [PMID 29568061]; IKBKB (BioGRID) [PMID 36736316]; ILF3 (BioGRID) [PMID 22939629]; ILK (IntAct/BioGRID) [PMID 26496610]; IMMT (IntAct/BioGRID/HPRD) [PMID 16169070, 21900206]; ITFG1 (IntAct/BioGRID) [PMID 21900206]; KIF14 (BioGRID) [PMID 31586073]; KIF15 (IntAct/BioGRID) [PMID 26496610]; KLF15 (IntAct/BioGRID) [PMID 35140242]; KRT31 (BioGRID) [PMID 34133714]; LARP7 (BioGRID) [PMID 26725010, 29845934]; LONP1 (BioGRID) [PMID 32877691]; LRPPRC (BioGRID) [PMID 32877691]; LRRK2 (IntAct) [PMID 31046837]; MALSU1 (IntAct/BioGRID) [PMID 28892042, 33961781].
MRPL44 interacts with MAST1 (IntAct/BioGRID) [PMID 32707033]; MCUB (BioGRID) [PMID 32877691]; MCUR1 (BioGRID) [PMID 32877691]; MDH2 (BioGRID) [PMID 32877691]; MEPCE (BioGRID) [PMID 29845934]; METTL15 (BioGRID) [PMID 32877691]; METTL17 (BioGRID) [PMID 32877691]; MGST3 (IntAct) [PMID 29568061]; MIEF1 (IntAct) [PMID 28892042]; MME (IntAct/BioGRID) [PMID 17342744]; MPV17 (BioGRID) [PMID 22939629]; MRM1 (BioGRID) [PMID 29568061]; MRPL1 (IntAct/BioGRID) [PMID 26496610]; MRPL10 (IntAct/BioGRID) [PMID 25278503, 28514442, 28892042, 32737313, 33961781]; MRPL11 (IntAct/BioGRID) [PMID 25278503, 28892042, 32737313, 32877691]; MRPL12 (IntAct/BioGRID) [PMID 28514442, 32737313, 33961781]; MRPL13 (IntAct/BioGRID) [PMID 22939629, 24981860, 25278503, 28892042, 32737313, 33961781]; MRPL14 (IntAct) [PMID 25278503, 28892042, 32737313]; MRPL15 (IntAct/BioGRID) [PMID 24981860, 25278503, 28892042, 32737313]; MRPL16 (IntAct) [PMID 25278503, 28892042, 32737313]; MRPL17 (IntAct/BioGRID) [PMID 24981860, 25278503, 28892042, 32737313]; MRPL18 (IntAct/BioGRID) [PMID 24981860, 25278503, 28892042, 33961781]; MRPL19 (IntAct/BioGRID) [PMID 22939629, 24981860, 25278503, 28892042, 32737313]; MRPL2 (IntAct/BioGRID) [PMID 25278503, 28892042, 32737313, 33961781]; MRPL20 (IntAct/BioGRID) [PMID 24981860, 25278503, 28892042, 32737313].
MRPL44 interacts with MRPL21 (IntAct/BioGRID) [PMID 24981860, 25278503, 28892042, 32737313, 33961781]; MRPL22 (IntAct) [PMID 25278503, 28892042]; MRPL23 (IntAct/BioGRID) [PMID 24981860, 25278503, 28892042, 32737313, 33961781]; MRPL24 (IntAct/BioGRID) [PMID 22939629, 25278503, 28892042, 32737313]; MRPL27 (IntAct/BioGRID) [PMID 24981860, 25278503, 28892042, 32737313, 33961781]; MRPL28 (IntAct/BioGRID) [PMID 24981860, 25278503, 26186194, 28514442, 28892042, 32737313 and 1 more]; MRPL3 (IntAct) [PMID 25278503, 28892042, 32737313]; MRPL30 (IntAct/BioGRID) [PMID 25278503, 28892042, 32737313, 33961781]; MRPL32 (IntAct/BioGRID) [PMID 22939629, 25278503, 28892042, 32737313]; MRPL33 (IntAct) [PMID 25278503, 28892042, 32737313]; MRPL34 (IntAct) [PMID 25278503, 28892042, 32737313]; MRPL35 (IntAct/BioGRID) [PMID 25278503, 28892042, 32737313, 33961781]; MRPL36 (IntAct) [PMID 25278503, 28892042, 32737313]; MRPL37 (IntAct/BioGRID) [PMID 22939629, 25278503, 28892042, 32737313, 33961781]; MRPL38 (IntAct/BioGRID) [PMID 22939629, 24981860, 25278503, 28892042, 32737313]; MRPL39 (IntAct/BioGRID) [PMID 22939629, 24981860, 25278503, 26186194, 28514442, 28892042 and 2 more]; MRPL4 (IntAct/BioGRID) [PMID 24981860, 25278503, 26186194, 28514442, 28892042, 32737313 and 1 more]; MRPL40 (IntAct) [PMID 25278503, 28892042, 32737313]; MRPL41 (IntAct/BioGRID) [PMID 22939629, 25278503, 28514442, 28892042, 32737313, 33961781]; MRPL42 (IntAct/BioGRID) [PMID 22939629, 25278503, 28514442, 28892042, 32737313, 33961781]; MRPL43 (IntAct/BioGRID) [PMID 24981860, 25278503, 26186194, 28514442, 28892042, 32737313 and 1 more]; MRPL45 (IntAct/BioGRID) [PMID 24981860, 25278503, 28892042, 32737313]; MRPL46 (IntAct/BioGRID) [PMID 25278503, 28892042, 32737313, 33961781]; MRPL47 (IntAct/BioGRID) [PMID 22939629, 25278503, 26186194, 28514442, 28892042, 32737313 and 1 more]; MRPL48 (IntAct) [PMID 25278503, 28892042, 32737313].
MRPL44 interacts with MRPL49 (IntAct/BioGRID) [PMID 24981860, 25278503, 28892042, 32737313]; MRPL50 (IntAct/BioGRID) [PMID 22939629, 24981860, 25278503, 26496610, 28514442, 28892042 and 2 more]; MRPL51 (IntAct/BioGRID) [PMID 22939629, 25278503, 28892042, 32737313, 33961781]; MRPL52 (IntAct/BioGRID) [PMID 25278503, 28892042, 33961781]; MRPL53 (IntAct/BioGRID) [PMID 25278503, 28892042, 32737313, 33961781]; MRPL54 (IntAct) [PMID 28892042, 32737313]; MRPL55 (IntAct) [PMID 28892042, 32737313]; MRPL57 (IntAct) [PMID 25278503, 28892042, 32737313]; MRPL58 (IntAct/BioGRID) [PMID 20186120, 25278503, 28892042, 32737313, 32877691]; MRPL9 (IntAct/BioGRID) [PMID 22939629, 25278503, 26496610, 28892042, 32737313]; MRPS10 (IntAct) [PMID 32737313]; MRPS11 (IntAct) [PMID 32737313]; MRPS12 (IntAct/BioGRID) [PMID 32737313, 32877691]; MRPS14 (IntAct) [PMID 32737313]; MRPS15 (IntAct) [PMID 32737313]; MRPS16 (IntAct) [PMID 32737313]; MRPS17 (IntAct/BioGRID) [PMID 32737313, 33961781]; MRPS18A (IntAct/BioGRID) [PMID 24981860, 25278503, 28892042, 32737313]; MRPS18B (IntAct) [PMID 32737313]; MRPS18C (IntAct) [PMID 32737313]; MRPS2 (IntAct) [PMID 32737313]; MRPS21 (IntAct) [PMID 32737313]; MRPS22 (IntAct) [PMID 32737313]; MRPS23 (IntAct) [PMID 32737313]; MRPS24 (IntAct) [PMID 32737313].
MRPL44 interacts with MRPS25 (IntAct) [PMID 32737313]; MRPS26 (IntAct/BioGRID) [PMID 32737313, 32877691]; MRPS27 (IntAct) [PMID 32737313]; MRPS28 (IntAct) [PMID 32737313]; MRPS30 (IntAct/BioGRID) [PMID 25278503, 26186194, 28514442, 28892042, 32737313, 33961781]; MRPS31 (IntAct) [PMID 32737313]; MRPS33 (IntAct) [PMID 32737313]; MRPS34 (IntAct) [PMID 32737313]; MRPS35 (IntAct) [PMID 32737313]; MRPS5 (IntAct) [PMID 32737313]; MRPS6 (IntAct) [PMID 32737313]; MRPS7 (IntAct) [PMID 32737313]; MRPS9 (IntAct) [PMID 32737313]; MRRF (BioGRID) [PMID 32877691]; MTDH (BioGRID) [PMID 22199357]; MTERF3 (BioGRID) [PMID 32877691]; MTFMT (BioGRID) [PMID 32877691]; MTG1 (BioGRID) [PMID 32877691]; MTG2 (BioGRID) [PMID 32877691]; MTIF2 (BioGRID) [PMID 32877691]; MTIF3 (BioGRID) [PMID 32877691]; MTNAP1 (BioGRID) [PMID 32877691]; MTRES1 (BioGRID) [PMID 32877691]; MTRF1 (BioGRID) [PMID 32877691]; MTRF1L (BioGRID) [PMID 32877691].
MRPL44 interacts with MTRFR (BioGRID) [PMID 32877691]; MYC (BioGRID) [PMID 35013218]; MYCN (BioGRID) [PMID 35013218]; NDUFA11 (IntAct/BioGRID) [PMID 24344204]; NDUFAB1 (IntAct) [PMID 28892042]; NFKBIL1 (IntAct/BioGRID) [PMID 17353931]; NGEF (IntAct/BioGRID) [PMID 21900206]; NGRN (BioGRID) [PMID 32877691]; NPM1 (BioGRID) [PMID 23402259, 35271311]; NTRK1 (BioGRID) [PMID 25921289]; PARP1 (BioGRID) [PMID 35013556]; PDHA1 (BioGRID) [PMID 34079125]; PDK1 (IntAct/BioGRID) [PMID 29568061]; PHB1 (BioGRID) [PMID 27025967]; PI4KA (IntAct/BioGRID) [PMID 21900206]; PLEKHA4 (BioGRID) [PMID 31091453]; PLPP2 (IntAct/BioGRID) [PMID 21988832]; PMPCA (BioGRID) [PMID 32877691]; PMPCB (BioGRID) [PMID 32877691]; PRKN (BioGRID) [PMID 35256949]; PRPF6 (BioGRID) [PMID 34133714]; PRR3 (BioGRID) [PMID 33961781]; PRRC2B (BioGRID) [PMID 34133714]; PTCD1 (BioGRID) [PMID 33961781]; PTCD3 (IntAct) [PMID 32737313].
MRPL44 interacts with PTN (IntAct/BioGRID) [PMID 21900206]; QKI (BioGRID) [PMID 34133714]; RARA (BioGRID) [PMID 23402259, 35271311]; RASA1 (IntAct/BioGRID) [PMID 31980649]; RBM47 (BioGRID) [PMID 33961781]; RBMS2 (BioGRID) [PMID 33961781]; RBMS3 (BioGRID) [PMID 33961781]; RBPMS (BioGRID) [PMID 34133714]; RECQL4 (BioGRID) [PMID 29229926]; RHOA (BioGRID) [PMID 31871319]; RHOG (BioGRID) [PMID 31871319]; RMND1 (BioGRID) [PMID 32877691]; RNPS1 (BioGRID) [PMID 24981860]; RPL10 (BioGRID) [PMID 33961781]; RPL13A (BioGRID) [PMID 33961781]; RPL17 (BioGRID) [PMID 33961781]; RPL19 (BioGRID) [PMID 33961781]; RPL27A (BioGRID) [PMID 33961781]; RPL37 (BioGRID) [PMID 33961781]; RPS8 (IntAct/BioGRID) [PMID 26186194, 28514442, 33961781]; RPUSD3 (BioGRID) [PMID 32877691]; RPUSD4 (BioGRID) [PMID 32877691]; SEMA5B (IntAct/BioGRID) [PMID 21900206]; SETDB1 (IntAct/BioGRID/HPRD) [PMID 16169070, 21900206]; SHC1 (IntAct/BioGRID) [PMID 21900206].
MRPL44 interacts with SIRT4 (IntAct) [PMID 25525879]; SLC25A51 (BioGRID) [PMID 32877691]; SLIRP (BioGRID) [PMID 32877691]; SLX4 (IntAct) [PMID 19596235]; SNRNP70 (BioGRID) [PMID 29802200]; SPCS2 (BioGRID) [PMID 22939629]; SRSF10 (BioGRID) [PMID 24981860]; SRSF5 (BioGRID) [PMID 33961781]; SRSF7 (BioGRID) [PMID 33961781]; SRSF9 (BioGRID) [PMID 24981860]; SSBP1 (IntAct/BioGRID) [PMID 22453275, 32877691]; SURF1 (BioGRID) [PMID 32877691]; SYNJ2BP (BioGRID) [PMID 22939629]; TACO1 (BioGRID) [PMID 32877691]; TARDBP (BioGRID) [PMID 20020773]; TBRG4 (BioGRID) [PMID 32877691]; TCF3 (BioGRID) [PMID 22354994]; TEFM (BioGRID) [PMID 32877691]; TFAM (BioGRID) [PMID 32877691]; TIMM29 (BioGRID) [PMID 32877691]; TMEM177 (BioGRID) [PMID 22939629]; TMEM70 (BioGRID) [PMID 32877691]; TNFRSF13B (IntAct/BioGRID) [PMID 28514442, 33961781]; TNIP2 (BioGRID) [PMID 27609421]; TRA2A (BioGRID) [PMID 24981860].
MRPL44 interacts with TRAP1 (BioGRID) [PMID 34079125]; TRIM67 (BioGRID) [PMID 36215168]; TRMT61B (IntAct/BioGRID) [PMID 29568061]; TRUB2 (BioGRID) [PMID 32877691]; TSFM (BioGRID) [PMID 32877691]; TSR1 (BioGRID) [PMID 22939629]; TUFM (BioGRID) [PMID 32877691]; USP22 (IntAct/BioGRID) [PMID 21900206]; UTP25 (BioGRID) [PMID 24981860]; VIM (IntAct/BioGRID/HPRD) [PMID 16169070, 21900206]; VWA8 (BioGRID) [PMID 32877691]; YBX1 (IntAct/BioGRID) [PMID 22118625, 33961781]; YBX2 (BioGRID) [PMID 33961781]; ZNF235 (IntAct/BioGRID) [PMID 21900206]; ZNF485 (BioGRID) [PMID 33961781]; ZRANB1 (BioGRID) [PMID 35944360].
MRPL44 is in a complex with DAP3 (CORUM) [PMID 14681386]; GADD45GIP1 (IntAct) [PMID 14681455, 25838379, 26789594, 27023846]; KGD4 (CORUM) [PMID 14681386]; LACTB (CORUM) [PMID 14681386]; MRPL1 (IntAct/CORUM) [PMID 14681386, 14681455, 25838379, 26789594, 27023846]; MRPL10 (IntAct/CORUM) [PMID 14681386, 14681455, 25838379, 26789594, 27023846]; MRPL11 (IntAct/CORUM) [PMID 14681386, 14681455, 25838379, 26789594, 27023846]; MRPL12 (IntAct/CORUM) [PMID 14681386, 14681455, 25838379, 26789594, 27023846]; MRPL13 (IntAct/CORUM) [PMID 14681386, 14681455, 25838379, 26789594, 27023846]; MRPL14 (IntAct/CORUM) [PMID 14681386, 14681455, 25838379, 26789594, 27023846]; MRPL15 (IntAct/CORUM) [PMID 14681386, 14681455, 25838379, 26789594, 27023846]; MRPL16 (IntAct/CORUM) [PMID 14681386, 14681455, 25838379, 26789594, 27023846]; MRPL17 (IntAct/CORUM) [PMID 14681386, 14681455, 25838379, 26789594, 27023846]; MRPL18 (IntAct/CORUM) [PMID 14681386, 14681455, 25838379, 26789594, 27023846]; MRPL19 (IntAct/CORUM) [PMID 14681386, 14681455, 25838379, 26789594, 27023846]; MRPL2 (IntAct/CORUM) [PMID 14681386, 14681455, 25838379, 26789594, 27023846]; MRPL20 (IntAct/CORUM) [PMID 14681386, 14681455, 25838379, 26789594, 27023846]; MRPL21 (IntAct/CORUM) [PMID 14681386, 14681455, 25838379, 26789594, 27023846]; MRPL22 (IntAct/CORUM) [PMID 14681386, 14681455, 25838379, 26789594, 27023846]; MRPL23 (IntAct/CORUM) [PMID 14681386, 14681455, 25838379, 26789594, 27023846]; MRPL24 (IntAct/CORUM) [PMID 14681386, 14681455, 25838379, 26789594, 27023846]; MRPL27 (IntAct/CORUM) [PMID 14681386, 14681455, 25838379, 26789594, 27023846]; MRPL28 (IntAct/CORUM) [PMID 14681386, 14681455, 25838379, 26789594, 27023846]; MRPL3 (IntAct/CORUM) [PMID 14681386, 14681455, 25838379, 26789594, 27023846]; MRPL30 (IntAct/CORUM) [PMID 14681386, 14681455, 25838379, 26789594, 27023846].
MRPL44 is in a complex with MRPL32 (IntAct/CORUM) [PMID 14681386, 14681455, 25838379, 26789594, 27023846]; MRPL33 (IntAct/CORUM) [PMID 14681386, 14681455, 25838379, 26789594, 27023846]; MRPL34 (IntAct/CORUM) [PMID 14681386, 14681455, 25838379, 26789594, 27023846]; MRPL35 (IntAct/CORUM) [PMID 14681386, 14681455, 25838379, 26789594, 27023846]; MRPL36 (IntAct/CORUM) [PMID 14681386, 14681455, 25838379, 26789594, 27023846]; MRPL37 (IntAct/CORUM) [PMID 14681386, 14681455, 25838379, 26789594, 27023846]; MRPL38 (IntAct/CORUM) [PMID 14681386, 14681455, 25838379, 26789594, 27023846]; MRPL39 (IntAct/CORUM) [PMID 14681386, 14681455, 25838379, 26789594, 27023846]; MRPL4 (IntAct/CORUM) [PMID 14681386, 14681455, 25838379, 26789594, 27023846]; MRPL40 (IntAct/CORUM) [PMID 14681386, 14681455, 25838379, 26789594, 27023846]; MRPL41 (IntAct/CORUM) [PMID 14681386, 14681455, 25838379, 26789594, 27023846]; MRPL42 (IntAct/CORUM) [PMID 14681386, 14681455, 25838379, 26789594, 27023846]; MRPL43 (IntAct/CORUM) [PMID 14681386, 14681455, 25838379, 26789594, 27023846]; MRPL45 (IntAct/CORUM) [PMID 14681386, 14681455, 25838379, 26789594, 27023846]; MRPL46 (IntAct/CORUM) [PMID 14681386, 14681455, 25838379, 26789594, 27023846]; MRPL47 (IntAct/CORUM) [PMID 14681386, 14681455, 25838379, 26789594, 27023846]; MRPL48 (IntAct/CORUM) [PMID 14681386, 14681455, 25838379, 26789594, 27023846]; MRPL49 (IntAct/CORUM) [PMID 14681386, 14681455, 25838379, 26789594, 27023846]; MRPL50 (IntAct/CORUM) [PMID 14681386, 14681455, 25838379, 26789594, 27023846]; MRPL51 (IntAct/CORUM) [PMID 14681386, 14681455, 25838379, 26789594, 27023846]; MRPL52 (IntAct/CORUM) [PMID 14681386, 14681455, 25838379, 26789594, 27023846]; MRPL53 (IntAct/CORUM) [PMID 14681386, 14681455, 25838379, 26789594, 27023846]; MRPL54 (IntAct/CORUM) [PMID 14681386, 14681455, 25838379, 26789594, 27023846]; MRPL55 (IntAct/CORUM) [PMID 14681386, 14681455, 25838379, 26789594, 27023846]; MRPL57 (IntAct) [PMID 14681455, 25838379, 26789594, 27023846].
MRPL44 is in a complex with MRPL58 (IntAct) [PMID 14681455, 25838379, 26789594, 27023846]; MRPL9 (IntAct/CORUM) [PMID 14681386, 14681455, 25838379, 26789594, 27023846]; MRPS10 (CORUM) [PMID 14681386]; MRPS11 (CORUM) [PMID 14681386]; MRPS12 (CORUM) [PMID 14681386]; MRPS14 (CORUM) [PMID 14681386]; MRPS15 (CORUM) [PMID 14681386]; MRPS16 (CORUM) [PMID 14681386]; MRPS17 (CORUM) [PMID 14681386]; MRPS18A (IntAct/CORUM) [PMID 14681386, 14681455, 25838379, 26789594, 27023846]; MRPS18B (CORUM) [PMID 14681386]; MRPS18C (CORUM) [PMID 14681386]; MRPS2 (CORUM) [PMID 14681386]; MRPS21 (CORUM) [PMID 14681386]; MRPS22 (CORUM) [PMID 14681386]; MRPS23 (CORUM) [PMID 14681386]; MRPS24 (CORUM) [PMID 14681386]; MRPS25 (CORUM) [PMID 14681386]; MRPS26 (CORUM) [PMID 14681386]; MRPS27 (CORUM) [PMID 14681386]; MRPS28 (CORUM) [PMID 14681386]; MRPS30 (IntAct/CORUM) [PMID 14681386, 14681455, 25838379, 26789594, 27023846]; MRPS31 (CORUM) [PMID 14681386]; MRPS33 (CORUM) [PMID 14681386]; MRPS34 (CORUM) [PMID 14681386].
MRPL44 is in a complex with MRPS35 (CORUM) [PMID 14681386]; MRPS5 (CORUM) [PMID 14681386]; MRPS6 (CORUM) [PMID 14681386]; MRPS7 (CORUM) [PMID 14681386]; MRPS9 (CORUM) [PMID 14681386].